Organism: Homo sapiens
Source: Enrichr library Rummagene signatures
Set type: gene sets mined from supplementary tables of open-access papers
Resource: https://rummagene.com/

Labelled down (247):
MEGF11, UTF1, TNFRSF1B, FBLL1, PPARGC1B, KCNN3, GFAP, ALDH1A3, MAN1C1, NLRC5, VRTN, PIM2, CARD10, SEMA6B, CACNA1A, ATP1A3, ENTREP2, PLCH1, ANKRD45, SYT11, PVALB, POU5F1, P2RX5, ABCC8, EFCAB12,
MEGF10, MYCL, NR3C1, FOSL1, ANK1, EIF4E1B, RNF125, KCNH6, NPR1, IRX1, P2RY1, MYCLP1, GABRA5, GDF3, AARD, FXYD1, HPCAL4, CFAP77, SYTL2, RET, ADAM23, TLCD3B, CLEC10A, SFRP2, SRRM3,
LRIG1, WNK2, SGCD, EPHA8, MATK, AOX1, TNNT1, COLGALT2, SLC13A3, WSCD1, ZDHHC22, KIF5A, GPR176, ETV1, SLC6A12, HESX1, HAS3, ZNF880, FAM53A, FRAT2, WFIKKN2, PRMT8, TMEM132D, ODAD2, PGA5,
FLT4, ADCY2, PTPRN2, POU5F1B, DOCK10, CLDN5, RTN4RL2, ASRGL1, TMEM179, DNMT3B, MPPED1, NOVA2, RASD2, ANKRD35, PPP2R2C, ARHGAP22, RPGRIP1, CD34, TIMP4, HHIP, IRS4, SP8, GABRB3, SYN3, SMN1,
RGS17, SLC16A12, KCND2, ATCAY, MAST1, SEMA4A, DLK1, FABP6, PODXL2, MFNG, OLFM1, GRID2, PLP1, PAPSS2, NKAIN4, CNTNAP3, ACSBG1, GAL, ELAVL3, ZIC3, PLAU, PGA4, GNAZ, MGARP, SULT1C2,
CRABP1, DDX25, HMX2, PCBP3, CHRNA3, WIF1, NPTX2, GPRC5B, STXBP5L, PPP4R4, LKAAEAR1, GPHA2, MYT1, RHBDL3, CAMK2N2, SMN2, EPHX4, CORO2B, FAM107A, PDZD4, SHISA3, CHRDL1, STAC2, SYT12, PRDM14,
KCNC1, NTN1, CPEB1, LRAT, KIF19, BARHL1, ZSCAN10, HTR6, BRSK2, FNDC5, TSPAN7, CNTNAP5, CHRNA4, CNMD, PPP1R1B, GLB1L3, KLKB1, ADCYAP1R1, TNFRSF8, LAMP5, ENHO, APLN, DNER, CRX, NTS,
RGMA, SCN2A, NCAN, SLC1A6, SIX3, DRAXIN, BTNL9, FZD7, RHD, ADGRB2, DGKI, CNTNAP3B, MN1, RAP1GAP, CDH23, CAMKV, SUSD3, EOMES, ANGPTL4, PIK3R5, SLC30A3, TOX3, PGA3, ATP10A, RPP25,
NFIA, PDE1B, RHCE, GAL3ST3, GRM4, NRIP3, CD200, ZNF365, GPC4, CCL26, CCL25, C1QTNF2, PTGES, POPDC3, SPON2, EGLN3, BMERB1, CNTNAP3C, MAFA, SHISA2, CFAP91, CACNG7, SLC7A10, DCLK1, GALR2,
CHGA, RAB3C, B3GAT1, VASH2, HMGCLL1, SCN4B, PLXNC1, CACNA1H, CACNA1B, HTR3A, TGFBR3L, NPAS1, ACBD7, USP44, LCK, KCNK10, NALF2, ACAP1, ASB9, NR2F1, PPM1E, MAPK8IP2

Set: PMC5259899-13287 2016 455 MOESM2 ESM.xlsx-Down-regulated-Unnamed 1
Study: PMC5259899
